RASopathy
Homo sapiens, DISEASES (Jensen lab), knowledge channel; confidence from 1 to 5

A syndrome that has material basis in mutations in genes that alter the Ras subfamily and mitogen-activated protein kinases that control signal transduction.

Identifier: DOID:0080690
Synonyms: RAS/mitogen-activated protein kinase syndrome; RASopathies
Parent terms: is a syndrome
Child terms with annotated genes: Costello syndrome (1); cardiofaciocutaneous syndrome (4); Legius syndrome (1); Noonan syndrome with multiple lentigines (4); schwannomatosis (3); Noonan syndrome (13); neurofibromatosis (4)

Genes annotated directly: confidence 5, MedlinePlus (19):
- KRAS (KRas proto-oncogene, GTPase)
- RIT1 (Ras like without CAAX 1)
- SOS1 (SOS Ras/Rac guanine nucleotide exchange factor 1)
- SPRED1 (sprouty related EVH1 domain containing 1)
- RAF1 (Raf-1 proto-oncogene, serine/threonine kinase)
- NF1 (neurofibromin 1)
- MAP2K2 (mitogen-activated protein kinase kinase 2)
- RASA2 (RAS p21 protein activator 2)
- A2ML1 (alpha-2-macroglobulin like 1)
- HRAS (HRas proto-oncogene, GTPase)
- BRAF (B-Raf proto-oncogene, serine/threonine kinase)
- NRAS (NRAS proto-oncogene, GTPase)
- RRAS (RAS related)
- NF2 (NF2, moesin-ezrin-radixin like (MERLIN) tumor suppressor)
- SMARCB1 (SWI/SNF related BAF chromatin remodeling complex subunit B1)
- MAP2K1 (mitogen-activated protein kinase kinase 1)
- SOS2 (SOS Ras/Rho guanine nucleotide exchange factor 2)
- LZTR1 (leucine zipper like post translational regulator 1)
- PTPN11 (protein tyrosine phosphatase non-receptor type 11)
